GO term: dolichyl-diphosphooligosaccharide-protein glycotransferase activity
Species: Saccharomyces cerevisiae S288C
Database: Gene Ontology annotations
Description: Catalysis of the reaction: dolichyl diphosphooligosaccharide + protein L-asparagine = dolichyl diphosphate + a glycoprotein with the oligosaccharide chain attached by glycosylamine linkage to protein L-asparagine.
Identifier: GO:0004579
Synonyms: asparagine N-glycosyltransferase activity; dolichyl-diphosphooligosaccharide-protein glycosyltransferase activity; dolichyl-diphosphooligosaccharide:protein-L-asparagine oligopolysaccharidotransferase activity; dolichyldiphosphooligosaccharide-protein glycosyltransferase activity; dolichyldiphosphooligosaccharide-protein oligosaccharyltransferase activity; dolichyldiphosphoryloligosaccharide-protein oligosaccharyltransferase activity
Parent terms: is a oligosaccharyl transferase activity
Aspect: molecular function
Evidence codes: EXP inferred from experiment; IBA biological aspect of ancestor; IC inferred by curator; IDA direct assay; IEA electronic annotation; IMP mutant phenotype

Genes annotated directly (3):
- OST3 (dolichyl-diphosphooligosaccharide--protein glycotransferase OST3): enables, IMP PMID:7622558; IBA
- STT3 (dolichyl-diphosphooligosaccharide--protein glycosyltransferase subunit STT3): enables, EXP PMID:11580295; IC PMID:9405463; IEA; IBA
- OST6 (dolichyl-diphosphooligosaccharide--protein glycotransferase): enables, IBA

Complexes and other annotated entities (2):
- Oligosaccharyltransferase complex, OST3 variant: enables, IDA PMID:16754853
- Oligosaccharyltransferase complex, OST6 variant: enables, IDA PMID:16754853
